Disease: progeria
Species: Mus musculus
Database: Rat Genome Database disease ontology annotations
Description: A progeroid syndrome characterized by extreme short stature, low body weight, early loss of hair, lipodystrophy, scleroderma, decreased joint mobility, osteolysis, and facial features that resemble aged persons that has material basis in mutation in the LMNA gene on chromosome 1q22.
Identifier: DOID:3911
Synonyms: HGPS; Hutchinson-Gilford disease; Hutchinson-Gilford progeria syndrome; Hutchinson-Gilford Progeria Syndromes; Hutchinson-Gilford syndrome
Parent terms: is a autosomal dominant disease; is a progeroid syndrome; is a inherited metabolic disorder; is a Premature Aging; is a Laminopathies
Child terms with annotated genes: Fontaine progeroid syndrome (1); Wiedemann-Rautenstrauch syndrome (2); Ruijs-Aalfs syndrome (1); Progeria Syndrome, Childhood-Onset (1); Mandibular Hypoplasia, Deafness, Progeroid Features, and Lipodystrophy Syndrome (1); Penttinen-Aula Syndrome (1); Mandibuloacral Dysplasia Progeroid Syndrome (1)
Evidence codes: IAGP association of genotype and phenotype; IEP expression pattern; IMP mutant phenotype; ISO sequence orthology

Genes annotated directly (11):
- Ank3 (ankyrin 3, epithelial): ISO from CTD PMID:27217151
- Eef1e1 (eukaryotic translation elongation factor 1 epsilon 1): IMP PMID:20726853
- Gh (growth hormone): treatment, IEP PMID:20805469; ISO PMID:20805469
- Igf1 (insulin-like growth factor 1): treatment, IEP PMID:20805469
- Lmna (lamin A): IAGP from MouseDO; IAGP PMID:12748643; IMP PMID:15608054; 7 more
- Pycr1 (pyrroline-5-carboxylate reductase 1): ISO from CTD PMID:19648921
- Sirt6 (sirtuin 6): IAGP from MouseDO
- Sprtn (SprT-like N-terminal domain): ISO from CTD PMID:25261934
- Sun1 (Sad1 and UNC84 domain containing 1): severity, IMP PMID:22541428
- Vcpip1 (valosin containing protein (p97)/p47 complex interacting protein 1): IAGP from MouseDO
- Zmpste24 (zinc metallopeptidase, STE24): IAGP from MouseDO; ISO from CTD PMID:23217256

Further genes annotated to more specific terms (6):
Banf1, Mtx2, Pdgfrb, Pold1, Polr3a, Slc25a24
